# AIFM1

Organism: Homo sapiens
Source: Harmonizome dataset Pathway Commons Protein-Protein Interactions
Set type: interacting protein
Association: protein-protein associations from low-throughput or high-throughput protein-protein interaction data
Measurement: association by data aggregation

apoptosis-inducing factor, mitochondrion-associated, 1. This gene encodes a flavoprotein essential for nuclear disassembly in apoptotic cells, and it is found in the mitochondrial intermembrane space in healthy cells. Induction of apoptosis results in the translocation of this protein to the nucleus where it affects chromosome condensation and fragmentation. In addition, this gene product induces mitochondria to release the apoptogenic proteins cytochrome c and caspase-9. Mutations in this gene cause combined oxidative phosphorylation deficiency 6, which results in a severe mitochondrial encephalomyopathy. Alternative splicing results in multiple transcript variants. A related pseudogene has been identified on chromosome 10. [provided by RefSeq, May 2010] (NCBI Entrez Gene Database, 9131)

Genes (1783):
AARS2 AASS ABCB7 ABCC3 ABCE1 ABHD10 ABHD12 ABHD16A ACACA ACAD9 ACADM ACADVL ACER3 ACIN1 ACLY ACO2 ACOT8 ACOT9 ACOX1 ACSL1 ACSL3 ACSL4 ACSL5 ACTA1 ACTA2
ACTB ACTBL2 ACTC1 ACTG1 ACTG2 ACTN1 ACTR1B ACTR2 ACTR3 ADNP ADRB2 AFG3L2 AGBL1 AGK AGL AGO1 AGO2 AGO3 AGPS AGR2 AHCY AHNAK AHSA1 AIMP1 AIMP2
AKAP1 AKAP8 AKAP8L ALB ALDH18A1 ALDH1B1 ALDH1L2 ALDH2 ALDH3A2 ALDH8A1 ALDH9A1 ALDOA ALDOC ALG1 ALKBH7 ALYREF AMFR AMPD1 ANAPC1 ANK2 ANXA1 ANXA2 ANXA4 ANXA5 ANXA6
ANXA7 AP1G2 AP1M2 AP2M1 AP3B1 APMAP APOBEC3B APRT ARAF ARCN1 ARF1 ARFGEF1 ARFGEF2 ARG1 ARL8A ARL8B ARSB ASB12 ASF1A ASF1B ASPH ASS1 ATAD2 ATAD3A ATAD3B
ATG2B ATG3 ATG4A ATG4B ATG7 ATP1A1 ATP1A2 ATP1B3 ATP2A2 ATP2A3 ATP2B4 ATP5F1A ATP5F1B ATP5F1C ATP5F1D ATP5MF ATP5MG ATP5MK ATP5PB ATP5PD ATP5PF ATP5PO ATP9A ATR ATXN10
ATXN2L AUP1 AURKB B2M B3GNT1 B3GNT9 BAD BAG2 BAG3 BAG4 BAG6 BAK1 BAX BAZ1B BCAP31 BCAS2 BCKDHA BCL2 BCL2A1 BCL2L1 BCL2L2-PABPN1 BCLAF1 BCR BDH1 BEND5
BLNK BMI1 BRF2 BRI3BP BRIX1 BSG BTF3 BUB3 BYSL BZW1 C10orf90 C18orf32 C1QBP C3 C8orf33 CAB39L CAD CALM1 CALML5 CALR CALU CAMK2G CAND1 CANX CAPN5
CAPRIN1 CAPZB CARM1 CASP3 CAT CAVIN1 CAVIN3 CBR3 CBS CCAR1 CCDC124 CCDC47 CCDC85C CCDC86 CCNC CCT2 CCT3 CCT4 CCT5 CCT6A CCT7 CCT8 CDC37 CDC42 CDC5L
CDIPT CDK19 CDK2 CDK2AP1 CDK4 CDK8 CEBPZ CEPT1 CERS1 CFL1 CFTR CHCHD1 CHCHD3 CHCHD6 CHD4 CHLSN CHP1 CHTOP CIP2A CIRBP CIZ1 CKAP4 CKAP5 CKB CLCC1
CLIC1 CLINT1 CLN6 CLPB CLPP CLPTM1 CLPX CLTA CLTC CLTCL1 CLU CMBL CMSS1 CNN3 CNNM3 CNP COA6 COMT COPA COPB1 COPB2 COPE COPG2 COPS5 COQ8A
CORO1C COX17 COX4I1 COX5A COX6C COXFA4 CPAP CPOX CPS1 CPSF1 CPSF2 CPSF6 CPSF7 CPT1A CPT2 CRKL CSDE1 CSE1L CSNK2A1 CSNK2A2 CSTA CSTB CSTF1 CSTF3 CTPS1
CTSA CTSB CTSD CUL1 CUL2 CUL3 CUL5 CUL9 CUTA CYB5B CYB5R3 CYB5R4 CYFIP1 CYFIP2 CYP2C8 CYP4Z2P CYP51A1 DAD1 DAP3 DARS1 DARS2 DAZAP1 DBN1 DBT DCD
DDB1 DDOST DDRGK1 DDX1 DDX17 DDX18 DDX20 DDX21 DDX23 DDX24 DDX27 DDX28 DDX31 DDX39B DDX3X DDX3Y DDX4 DDX41 DDX47 DDX5 DDX50 DDX52 DDX54 DDX56 DDX6
DECR1 DEK DENND3 DES DGAT2L7P DHCR7 DHRS7 DHRS7B DHX15 DHX16 DHX30 DHX57 DHX8 DHX9 DIAPH1 DICER1 DIMT1 DIS3 DKC1 DLAT DLD DNAAF4 DNAH2 DNAJA1 DNAJA2
DNAJA3 DNAJA4 DNAJB1 DNAJB11 DNAJB12 DNAJB2 DNAJB6 DNAJC10 DNAJC11 DNAJC7 DNALI1 DNM2 DNTTIP2 DOCK7 DOK1 DPM1 DPM3 DPY30 DRG1 DSC2 DSG1 DSP DUT DYNC1H1 DYNC1I2
DYNC1LI1 DYNC1LI2 EBNA1BP2 ECH1 ECI1 ECPAS EEF1A1 EEF1A1P5 EEF1A2 EEF1B2 EEF1D EEF1G EEF2 EFTUD2 EGFR EIF2A EIF2S1 EIF2S2 EIF2S3 EIF3A EIF3B EIF3C EIF3D EIF3E EIF3F
EIF3G EIF3H EIF3I EIF3K EIF3L EIF3M EIF4A1 EIF4B EIF4G1 EIF4G3 EIF4H EIF5A EIF5A2 EIF6 ELAVL1 ELOB ELOC ELP6 EMD EMG1 ENDOG ENO1 ENO2 EP400 EPB41L5
EPDR1 EPHX1 EPPK1 EPRS1 ERAL1 ERBB3 ERH ERLIN2 ERO1A ERP29 ESF1 ESR1 ESYT1 ESYT2 ETFA ETV5 EWSR1 EXOC3 EXOC4 EXOSC1 EXOSC10 EXOSC2 EXOSC4 EXOSC5 EXOSC6
EXOSC9 EZR F7 F8 FAF2 FAM120A FAM162A FAM186B FAM91A1 FANCD2 FANCI FAR1 FARS2 FARSA FASN FASTKD1 FASTKD2 FAU FBL FBXO32 FBXO6 FCGBP FDFT1 FGFBP1 FKBP10
FKBP8 FLAD1 FLCN FLG FLG2 FLNA FLNB FLNC FMR1 FNIP1 FOXK1 FOXK2 FSCN1 FTSJ3 FUBP1 FUBP3 FUS FXR1 FYCO1 G3BP1 G3BP2 GABARAP GABARAPL1 GABARAPL2 GADD45GIP1
GANAB GAPDH GAR1 GART GCFC2 GCN1 GDPD1 GEMIN2 GEMIN4 GEMIN5 GFAP GGH GID8 GIGYF1 GLA GLB1 GLDC GLO1 GLUD1 GLYR1 GMDS GMPPA GMPS GNB1 GNB2
GNB3 GNB4 GNL2 GNL3 GNPAT GOLGA2 GPAT4 GPC4 GPC6 GPI GRB2 GRB7 GRPEL1 GRSF1 GRWD1 GSN GSTP1 GTF2I GTF3C1 GTF3C3 GTF3C5 GTPBP10 GTPBP4 GYG1 GYS1
H1-0 H1-1 H1-10 H1-2 H1-5 H2AC19 H2AC4 H2AX H2AZ2 H2BC13 H2BC21 H2BC3 H3C2 H4C6 HACD3 HACL2 HADHA HADHB HARS2 HAT1 HAUS5 HAUS7 HAX1 HBD HDAC1
HDAC11 HDAC2 HDHD5 HDLBP HEATR1 HECTD1 HELLS HERC2 HEXA HHIP HIBCH HJURP HK1 HLA-A HLA-B HLA-C HM13 HNRNPA0 HNRNPA1 HNRNPA1L2 HNRNPA2B1 HNRNPA3 HNRNPAB HNRNPC HNRNPCL1
HNRNPD HNRNPDL HNRNPF HNRNPH1 HNRNPH2 HNRNPH3 HNRNPK HNRNPL HNRNPM HNRNPR HNRNPU HNRNPUL1 HNRNPUL2 HP1BP3 HPRT1 HSD17B10 HSD17B12 HSD17B3 HSD17B4 HSDL2 HSP90AA1 HSP90AA2P HSP90AB1 HSP90AB2P HSP90B1
HSPA1B HSPA1L HSPA2 HSPA4 HSPA4L HSPA5 HSPA6 HSPA7 HSPA8 HSPA9 HSPB1 HSPBP1 HSPD1 HSPE1 HSPH1 HUWE1 HYOU1 IARS1 IFI16 IGF2BP1 IGF2BP2 IGF2BP3 IGHA1 IGHG2 IGHM
IGKC IGKV1-5 IK IKZF1 IL20RA ILF2 ILF3 ILK IMMT IMP3 IMPDH2 INTS1 IPO5 IPO7 IPO8 IQCB1 IQGAP1 IQGAP2 IQGAP3 IQSEC1 IRAK1 IRS4 ISCA1 ITCH JUP
KANK2 KARS1 KBTBD6 KCNH2 KCTD12 KDM1A KEAP1 KHDRBS1 KHSRP KIF2A KIF5B KLC2 KLHDC2 KLHL12 KPNA2 KPNB1 KRT1 KRT10 KRT13 KRT14 KRT16 KRT17 KRT2 KRT24 KRT27
KRT3 KRT4 KRT5 KRT6A KRT6B KRT6C KRT71 KRT75 KRT76 KRT77 KRT78 KRT82 KRT9 KRTCAP2 KYAT3 LACTB LAMP1 LARP1 LARP4 LARS1 LAS1L LBR LDHA LDHAL6A LDHB
LETM1 LETM2 LGALS3 LGALS3BP LGALS4 LGALS7B LGMN LIMS1 LIMS2 LLGL1 LMAN1 LMAN2 LMBR1 LMNA LMNB1 LONP1 LPCAT1 LRPPRC LRRC47 LRRC59 LRRK2 LSM2 LTV1 LUC7L2 LUC7L3
LUZP2 LYAR LYPLAL1 M6PR MACC1 MAD2L1 MAGED1 MAGED2 MAIP1 MALSU1 MAN1B1 MAP1A MAP1B MAP1LC3A MAP1LC3B MAP1S MAP2K6 MAP3K1 MAP3K3 MAP4 MAP7D1 MARK2 MARS1 MASP1 MAT2A
MATR3 MAX MCAT MCCC2 MCL1 MCM2 MCM3 MCM4 MCM5 MCM6 MCU MDH2 MDM2 MDN1 ME2 MED1 MED10 MED11 MED12 MED13 MED13L MED14 MED15 MED16 MED17
MED18 MED19 MED20 MED21 MED22 MED23 MED24 MED25 MED26 MED27 MED28 MED29 MED30 MED31 MED4 MED6 MED7 MED8 MED9 METTL17 MICU1 MIDEAS MIF MKI67 MLF2
MLH1 MLLT11 MMAB MMP2 MMS19 MMS22L MMUT MOGS MON2 MOV10 MPP2 MRM1 MRM3 MRPL1 MRPL10 MRPL11 MRPL12 MRPL13 MRPL14 MRPL15 MRPL16 MRPL17 MRPL18 MRPL19 MRPL2
MRPL20 MRPL21 MRPL22 MRPL24 MRPL27 MRPL28 MRPL3 MRPL32 MRPL37 MRPL39 MRPL4 MRPL40 MRPL41 MRPL43 MRPL44 MRPL46 MRPL47 MRPL48 MRPL49 MRPL50 MRPL51 MRPL54 MRPL55 MRPL58 MRPL9
MRPS10 MRPS11 MRPS14 MRPS15 MRPS16 MRPS17 MRPS18A MRPS18B MRPS2 MRPS21 MRPS22 MRPS23 MRPS24 MRPS25 MRPS26 MRPS27 MRPS28 MRPS30 MRPS31 MRPS34 MRPS35 MRPS5 MRPS6 MRPS7 MRPS9
MRRF MSH2 MSH5 MSH6 MSI2 MSN MTA2 MTAP MTDH MTFMT MTG1 MTHFD1 MTHFD1L MTHFD2 MTIF2 MTPAP MTRES1 MTREX MTX1 MUC2 MYBBP1A MYC MYCBP2 MYH14 MYH9
MYL1 MYL6 MYO1B MYO1C MYO1D MYO6 MZT2A MZT2B NACA NAP1L1 NAT1 NAT10 NAXE NBR1 NCAPD3 NCF4 NCLN NCOA5 NCOA7 NDFIP2 NDRG1 NDUFA10 NDUFA13 NDUFA5 NDUFA8
NDUFA9 NDUFAF3 NDUFAF4 NDUFB4 NDUFS1 NDUFS2 NDUFS3 NDUFS7 NDUFS8 NDUFV1 NEDD4 NEDD8 NEK1 NEK9 NELFE NFKB1 NFKB2 NGRN NHERF2 NIF3L1 NIP7 NIPSNAP1 NIPSNAP2 NKRF NLRX1
NME1 NME4 NOA1 NOC3L NOLC1 NOMO1 NOMO2 NOMO3 NONO NOP14 NOP16 NOP2 NOP53 NOP56 NOP58 NOP9 NOS2 NPM1 NRF1 NSDHL NSMAF NSUN2 NSUN4 NT5C3B NTPCR
NUCLEOLIN NUDT1 NUDT16L1 NUDT21 NUMA1 NUP107 NUP133 NUP153 NUP160 NUP205 NUP210 NUP214 NUP85 NUP88 NUP93 NUP98 NXF1 OAT OBI1 OCIAD2 OSBPL8 OXA1L OXSR1 P3H1 P4HA2
P4HB PABPC1 PABPC4 PABPN1 PAICS PAN2 PARP1 PARP12 PARS2 PARVA PARVB PAXBP1 PCBD1 PCBP1 PCBP2 PCCB PCMT1 PCNA PCYOX1 PDCD11 PDCD6 PDCD6IP PDHB PDIA3 PDIA4
PDIA6 PDK3 PDXK PEF1 PELO PELP1 PES1 PFKP PFN1 PFN2 PGAM2 PGAM5 PGK1 PGM3 PGRMC1 PGRMC2 PHB1 PHB2 PHF5A PHGDH PHIP PHLDA1 PIK3CA PIK3CB PIK3R1
PIK3R2 PIK3R3 PIKFYVE PIP PKM PKP1 PKP3 PLEC PLK1 PLOD1 PLOD3 PLPP2 PLRG1 PLS3 PML PMPCA PMPCB PMS2 PNKD PNN PNPLA6 PNPT1 POF1B POFUT1 POFUT2
POLD1 POLDIP2 POLR1A POLR1C POLR1G POLR2A POLR2B POLR2C POLR2D POLR2E POLR2F POLR2G POLR2H POLR2I POLR2J POLR2L POLRMT POP1 PPA1 PPAN PPIA PPP1CA PPP1CC PPP1R10 PPP2CA
PPP2CB PPP2R1A PPP2R1B PPP2R2B PPP2R5C PPP6C PPP6R1 PPP6R3 PPT1 PRDX1 PRDX2 PRDX3 PRDX4 PRDX5 PRDX6 PRH2 PRICKLE3 PRKAA1 PRKAG1 PRKAR2A PRKCI PRKCSH PRKCZ PRKDC PRKN
PRMT1 PRMT5 PRORP PRP4K PRPF19 PRPF3 PRPF38B PRPF39 PRPF4 PRPF6 PRPF8 PRPH PRRC2C PSIP1 PSMA6 PSMB1 PSMB2 PSMB3 PSMB4 PSMB5 PSMC3 PSMC4 PSMC6 PSMD12 PSMD2
PSMD5 PSMD6 PSME2 PSME3 PSPC1 PTBP1 PTCD1 PTCD3 PTGDS PTGES2 PTGS2 PTOV1 PTP4A2 PTP4A3 PTPN1 PTPRH PTRH2 PUF60 PURA PUS1 PUSL1 PWP1 PYCR1 PYCR2 PYCR3
PYGB QARS QPCT RAB10 RAB11A RAB11B RAB14 RAB15 RAB1A RAB1B RAB21 RAB2A RAB33B RAB39A RAB3GAP2 RAB4A RAB5B RAB5C RAB5IF RAB6A RAB7A RAB8A RACK1 RAD23A RAD23B
RAE1 RAF1 RAI14 RANBP1 RANBP2 RANBP6 RANBP9 RAPGEFL1 RARS1 RARS2 RASSF1 RASSF5 RB1 RBBP4 RBBP6 RBBP7 RBFA RBM12B RBM12B-AS1 RBM14 RBM15 RBM15B RBM17 RBM22 RBM26
RBM28 RBM3 RBM34 RBM39 RBM42 RBMX RBMXL2 RCBTB1 RCC1L RCC2 RCN1 RCN2 RCOR2 RDH11 RDH13 RDX RELA RFC3 RFC5 RFT1 RHOT1 RHOT2 RIF1 RIPK3 RMDN1
RNF2 RNMT RNPS1 RO60 ROCK2 RPF2 RPL10 RPL10A RPL10L RPL11 RPL12 RPL13 RPL13A RPL14 RPL15 RPL17 RPL18 RPL18A RPL19 RPL21 RPL22 RPL23 RPL23A RPL24 RPL26
RPL26L1 RPL27 RPL27A RPL28 RPL29 RPL3 RPL30 RPL31 RPL32 RPL35 RPL36 RPL36A RPL36AL RPL37A RPL38 RPL4 RPL5 RPL6 RPL7 RPL7A RPL7L1 RPL8 RPLP0 RPLP1 RPLP2
RPN1 RPN2 RPS10 RPS11 RPS12 RPS13 RPS14 RPS15 RPS15A RPS16 RPS17 RPS18 RPS19 RPS2 RPS20 RPS23 RPS24 RPS25 RPS26 RPS27 RPS28 RPS29 RPS3 RPS3A RPS4X
RPS4Y1 RPS5 RPS6 RPS7 RPS8 RPS9 RPSA RPTN RPUSD3 RPUSD4 RRBP1 RRP1 RRP12 RRS1 RSL1D1 RSU1 RTCA RTCB RTN4 RTRAF RUNX1 RUVBL1 RUVBL2 RYK RYR2
S100A10 S100A11 S100A16 S100A4 S100A7 S100A8 S100A9 SACM1L SAFB SAFB2 SAMHD1 SARNP SARS2 SART1 SCAMP3 SCCPDH SCFD1 SCO2 SCYL2 SDF4 SDHA SDHB SEC16A SEC22B SEC23A
SEC23B SEC24A SEC24B SEC24C SEC31A SEC61A1 SEC61B SELENBP1 SENP3 SERBP1 SERPINA12 SERPINB13 SERPINB2 SERPINB3 SERPINB4 SERPINF1 SET SETDB1 SF3A1 SF3B1 SF3B2 SF3B3 SF3B4 SF3B5 SFN
SFPQ SFXN1 SGPL1 SHC1 SHMT1 SHMT2 SHOC2 SKP1 SLC16A1 SLC1A3 SLC1A5 SLC25A1 SLC25A10 SLC25A11 SLC25A12 SLC25A13 SLC25A18 SLC25A22 SLC25A23 SLC25A3 SLC25A4 SLC25A42 SLC25A5 SLC25A6 SLC37A4
SLC3A2 SLC7A5 SLFN5 SLIRP SLK SLTM SMAP1 SMARCB1 SMARCC2 SMC1A SMC3 SMC4 SMN2 SND1 SNHG32 SNRNP200 SNRNP70 SNRPA SNRPA1 SNRPB SNRPB2 SNRPC SNRPD1 SNRPD2 SNRPD3
SNRPE SNRPF SNRPG SNU13 SNW1 SNX4 SOD2 SON SOX15 SPAG17 SPAG5 SPART SPATA7 SPTAN1 SPTBN1 SPTLC1 SPTLC2 SQOR SQSTM1 SRP14 SRP68 SRP72 SRP9 SRPK1 SRPK2
SRPRA SRPRB SRPX SRRM1 SRRM2 SRRT SRSF1 SRSF10 SRSF2 SRSF3 SRSF4 SRSF5 SRSF6 SRSF7 SRSF9 SSB SSBP1 SSR1 SSR3 SSR4 SSRP1 ST13 STAG1 STAP2 STAT2
STAT3 STAU1 STBD1 STC2 STIP1 STK3 STK4 STOML2 STRAP STRBP STT3A STT3B STUB1 SUCLA2 SUGT1 SUMF2 SUMO1 SUPT16H SUPV3L1 SUZ12 SV2A SYNCRIP SYNE2 SYNGR1 SYNJ2BP
TAF1 TAF15 TAGLN TAGLN2 TARDBP TARS2 TBC1D15 TBC1D2B TBCD TBL2 TCOF1 TCP1 TECR TEFM TENM3 TEX10 TF TFAM TFB1M TFB2M TFG TFIP11 TFRC TGM1 TGM3
THBS1 THEM6 THNSL1 THOC1 THOC6 THRAP3 TIA1 TIAL1 TIMM10 TIMM21 TIMM23 TIMM50 TJP1 TKT TLN1 TM9SF2 TM9SF4 TMED10 TMED2 TMED9 TMEM109 TMEM160 TMEM161A TMEM205 TMEM33
TMEM43 TMLHE TMPO TMSB4X TMX1 TNFRSF14 TNFRSF1B TNPO1 TNPO2 TNPO3 TNRC6B TNS2 TOMM22 TOMM70 TONSL TOP1 TOP2A TOP2B TOR1A TOR1AIP1 TOR1B TOX4 TP53 TPI1 TPR
TPRG1L TRA2A TRABD TRADD TRAFD1 TRAP1 TRIM21 TRIM23 TRIM28 TRIM41 TRIP12 TRIP13 TRMT10C TRMT112 TRMT6 TRMT61A TRUB2 TSC22D4 TSLIG3B TSR1 TSR2 TST TTC1 TTC27 TTF2
TTI1 TTN TUBA1A TUBA1B TUBA1C TUBA3C TUBA3E TUBA4A TUBB TUBB1 TUBB2A TUBB3 TUBB4A TUBB4B TUBB6 TUBG1 TUBGCP2 TUBGCP3 TUBGCP4 TUBGCP5 TUBGCP6 TUFM TWNK TXLNA TXN
TXN2 TXNDC12 TXNDC5 U2AF1 U2AF2 U2SURP UBA52 UBAP2L UBASH3A UBB UBC UBE2C UBE2L3 UBE3A UBE3C UBR5 UBTF UFL1 UNC45A UNC80 UPF1 UQCRC1 UQCRC2 UQCRFS1 USP10
USP39 USP7 USP9X UTP14A UTP18 UTP3 UTP4 UTP6 VAC14 VAMP3 VAMP8 VAPA VARS2 VAT1 VCP VDAC1 VDAC2 VDAC3 VIM VKORC1 VPS35 VPS4A VPS51 VPS54 VTN
WASF1 WASF2 WBP2 WDFY3 WDR11 WDR33 WDR36 WDR45B WDR48 WDR5 WDR6 WDR74 WDR77 WRNIP1 WWC1 WWP1 XAB2 XIAP XPNPEP3 XPO1 XPO5 XPOT XRCC5 XRCC6 XRN2
YAE1 YARS2 YBX1 YBX2 YBX3 YLPM1 YME1L1 YTHDC2 YTHDF2 YWHAB YWHAE YWHAG YWHAQ YWHAZ ZBTB9 ZC3H11A ZC3H15 ZC3H4 ZC3HAV1 ZC3HAV1L ZCCHC3 ZCCHC8 ZER1 ZFP91 ZFR
ZMPSTE24 ZMYM2 ZNF207 ZNF326 ZNF510 ZNF568 ZNF638 ZNG1F

Link: http://www.ncbi.nlm.nih.gov/gene/9131
